# Methylcrotonoyl-coa carboxylase complex (MCCC)

Organism: Drosophila melanogaster
Source: FlyBase gene groups

Members (2):
- Mccc2 (Methylcrotonoyl-CoA carboxylase 2)
- Mccc1 (Methylcrotonoyl-CoA carboxylase 1)

Identifier: FBgg0002003
